# Duane retraction syndrome

Organism: Homo sapiens
Source: Rat Genome Database disease ontology annotations
Evidence codes: EXP inferred from experiment; IAGP association of genotype and phenotype; ISO sequence orthology; ISS sequence or structural similarity

A strabismus characterized by a failure of cranial nerve VI (the abducens nerve) to develop normally, resulting in restriction or absence of abduction, adduction, or both, and narrowing of the palpebral fissure and retraction of the globe on attempted adduction.

Genes annotated directly (15):
- ACTR1B (actin related protein 1B): IAGP from ClinVar PMID:25741868
- CHN1 (chimerin 1): EXP from CTD; ISS from MouseDO
- COL7A1 (collagen type VII alpha 1 chain): IAGP from ClinVar PMID:11167698
- CUX1 (cut like homeobox 1): IAGP from ClinVar PMID:25741868
- DYNC1H1 (dynein cytoplasmic 1 heavy chain 1): IAGP from ClinVar PMID:28492532
- EIF2S3 (eukaryotic translation initiation factor 2 subunit gamma): IAGP from ClinVar PMID:25741868
- EP300 (EP300 lysine acetyltransferase): IAGP from ClinVar
- FER (FER tyrosine kinase): IAGP from ClinVar PMID:25741868
- FOXL2 (forkhead box L2): IAGP from ClinVar PMID:25741868
- GNAS (GNAS complex locus): IAGP from ClinVar PMID:25741868
- KIF5C (kinesin family member 5C): IAGP from ClinVar PMID:25741868
- MAFB (MAF bZIP transcription factor B): EXP from CTD; ISS from MouseDO
- RIT1 (Ras like without CAAX 1): IAGP from ClinVar PMID:23791108
- SALL4 (spalt like transcription factor 4): EXP from CTD PMID:16402211; IAGP PMID:12393809; IAGP PMID:12395297; 6 more
- TUBA8 (tubulin alpha 8): IAGP from ClinVar PMID:25741868

Identifier: DOID:12557
Synonyms: acrorenoocular syndrome; acrorenoocular syndromes; co-contractive retraction syndrome; co-contractive retraction syndromes; DRS; Duane's syndrome
Parent terms: is a syndrome; is a strabismus; is a Hereditary Eye Diseases
Child terms with annotated genes: Duane retraction syndrome 2 (2); Duane retraction syndrome 3 (1); blepharophimosis, ptosis, and epicanthus inversus syndrome (1)
